Rabies virus CVS-11: curated Gene Ontology annotations
Source: UniProt-GOA
Evidence codes: IDA direct assay; ISS sequence or structural similarity

host cell cytoplasm (cellular component, GO:0030430)
- M (Matrix protein): located in, ISS

host cell endomembrane system (cellular component, GO:0033645)
- M: located in, ISS

viral membrane (cellular component, GO:0036338)
- G (Glycoprotein): located in, ISS

virion membrane (cellular component, GO:0055036)
- M: located in, ISS

entry receptor-mediated virion attachment to host cell (biological process, GO:0098670)
- G: involved in, ISS

fusion of virus membrane with host endosome membrane (biological process, GO:0039654)
- G: involved in, ISS

molecular condensate scaffold activity (molecular function, GO:0140693)
- P (Phosphoprotein): enables, IDA PMID:28680096
